HDAC7 (Homo sapiens): relations recorded in curated interaction databases

HDAC7 interacts with ACOT11 (IntAct/BioGRID) [PMID 32296183]; ACTN4 (BioGRID) [PMID 16980305]; ADNP (IntAct/BioGRID) [PMID 26186194, 28514442, 33961781]; ANTKMT (IntAct/BioGRID) [PMID 32296183]; AR (BioGRID) [PMID 16860317]; ARID5A (IntAct/BioGRID) [PMID 32296183]; ATF2 (BIND) [PMID 15546613]; BCL6 (BIND/BioGRID/HPRD) [PMID 11929873, 15531890]; BCORL1 (BioGRID) [PMID 17379597]; BRWD1 (IntAct/BioGRID) [PMID 32296183]; C3orf36 (IntAct/BioGRID) [PMID 32296183]; CALCOCO2 (IntAct/BioGRID) [PMID 21516116, 25416956, 31515488, 32296183]; CASP8 (BioGRID) [PMID 18458084]; CBY1 (IntAct/BioGRID) [PMID 27173435]; CCAR2 (BioGRID) [PMID 32152128]; CDC42 (IntAct/BioGRID) [PMID 32296183]; CENPQ (IntAct/BioGRID) [PMID 32296183]; CGN (IntAct/BioGRID) [PMID 27173435]; CREBBP (BIND) [PMID 15616580]; CTNNB1 (BioGRID) [PMID 20224040, 21836063, 27684187, 30691485, 36163081]; DCAF10 (IntAct/BioGRID) [PMID 26186194, 28514442, 33961781]; DCLK1 (IntAct/BioGRID) [PMID 27173435]; DDIT4L (IntAct/BioGRID) [PMID 32296183]; DENND1A (IntAct/BioGRID) [PMID 27173435]; E2F1 (BIND) [PMID 11799066, 11799067].
HDAC7 interacts with E2F4 (BIND) [PMID 11799066, 11799067, 15525513, 15782160]; EDNRA (BioGRID) [PMID 11262386]; EGFR (IntAct/BioGRID) [PMID 24658140, 25402006, 31980649]; EIF4E2 (IntAct/BioGRID) [PMID 27173435]; ELP3 (BIND) [PMID 15616580]; EP300 (BioGRID/HPRD) [PMID 15280364]; ERCC8 (BioGRID) [PMID 34581821]; ESM1 (IntAct/BioGRID) [PMID 32296183]; ESR1 (BioGRID) [PMID 19917725]; FBXW7 (BioGRID) [PMID 34288252]; FLYWCH2 (IntAct/BioGRID) [PMID 26186194, 28514442, 33961781]; FOXA1 (BioGRID) [PMID 19917725, 30572598]; FOXO3 (BIND) [PMID 15084260]; FOXP3 (IntAct/DIP/BioGRID) [PMID 17360565]; GIGYF1 (IntAct/BioGRID) [PMID 27173435]; GNG12 (IntAct/BioGRID) [PMID 32296183]; GNMT (IntAct/BioGRID) [PMID 21516116]; GOLGA6L9 (IntAct/BioGRID) [PMID 32296183]; H3-3A (BIND) [PMID 15616580]; H3-3B (BIND) [PMID 15616580]; H3-4 (BIND) [PMID 16025112]; H4C1 (BIND) [PMID 15616580]; H4C11 (BIND) [PMID 15616580]; H4C12 (BIND) [PMID 15616580]; H4C13 (BIND) [PMID 15616580].
HDAC7 interacts with H4C14 (BIND) [PMID 15616580]; H4C15 (BIND) [PMID 15616580]; H4C16 (BIND) [PMID 15616580]; H4C2 (BIND) [PMID 15616580]; H4C3 (BIND) [PMID 15616580]; H4C4 (BIND) [PMID 15616580]; H4C5 (BIND) [PMID 15616580]; H4C6 (BIND) [PMID 15616580]; H4C8 (BIND) [PMID 15616580]; H4C9 (BIND) [PMID 15616580]; HDAC1 (BioGRID) [PMID 11279209]; HDAC2 (BioGRID) [PMID 11279209, 30737378]; HDAC3 (IntAct/BioGRID/HPRD) [PMID 11466315, 23752268]; HDAC4 (BioGRID) [PMID 11279209]; HDAC5 (BioGRID) [PMID 11279209]; HIF1A (BioGRID) [PMID 15280364, 21148070]; HIF1AN (HPRD) [PMID 15280364]; HINT1 (IntAct/BioGRID) [PMID 26186194, 28514442, 33961781]; IKZF1 (BioGRID) [PMID 12015313]; IKZF3 (BioGRID) [PMID 12015313]; IKZF4 (BioGRID) [PMID 12015313]; INPP5E (IntAct/BioGRID) [PMID 27173435]; JUN (BIND) [PMID 15546613]; KAT5 (BioGRID/HPRD) [PMID 12551922]; KCTD3 (IntAct/BioGRID) [PMID 27173435].
HDAC7 interacts with KDM5B (BioGRID) [PMID 17373667]; KIF13B (IntAct/BioGRID) [PMID 27173435]; KLF16 (IntAct/BioGRID) [PMID 32296183]; KLF4 (BioGRID) [PMID 17827213]; KMT2A (BIND) [PMID 15960974]; KRBA2 (IntAct/BioGRID) [PMID 32296183]; KSR1 (IntAct/BioGRID) [PMID 27173435]; LDB2 (IntAct/BioGRID) [PMID 32296183]; LIMA1 (IntAct/BioGRID) [PMID 27173435]; LRFN1 (IntAct/BioGRID) [PMID 27173435]; MAGI1 (IntAct/BioGRID) [PMID 27173435]; MARK2 (BioGRID) [PMID 16980613]; MARK3 (BioGRID) [PMID 16980613]; MAST3 (IntAct/BioGRID) [PMID 27173435]; MEF2A (BioGRID) [PMID 16956611, 16980305, 20590529, 22308472]; MEF2C (IntAct/BioGRID) [PMID 11279209, 18463162, 23752268]; MEOX2 (BioGRID) [PMID 32296183]; MIEN1 (IntAct/BioGRID) [PMID 32296183]; MOCOS (IntAct/BioGRID) [PMID 26186194, 28514442, 33961781]; MOV10 (BioGRID) [PMID 22658674]; MTCL2 (IntAct/BioGRID) [PMID 32296183]; MYC (BIND) [PMID 12857727]; MYO18A (IntAct/BioGRID) [PMID 32296183]; NCOR1 (BIND/IntAct/BioGRID) [PMID 11466315, 15531890, 23752268]; NCOR2 (BIND/IntAct/BioGRID/HPRD) [PMID 10640276, 11466315, 15531890, 16956611, 23752268].
HDAC7 interacts with NME4 (IntAct/BioGRID) [PMID 32296183]; NR2E1 (BioGRID) [PMID 17873065]; NRIP2 (IntAct/BioGRID) [PMID 32296183]; NXF1 (BioGRID) [PMID 22658674]; PARP1 (BioGRID) [PMID 35013556]; PATJ (BioGRID) [PMID 32296183]; PHC2 (BioGRID) [PMID 32296183]; PITX1 (BIND) [PMID 15960973]; PML (BioGRID) [PMID 18463162, 22155184]; PPARD (BIND/HPRD) [PMID 12970571]; PPM1H (IntAct/BioGRID) [PMID 27173435]; PPP1CB (BioGRID) [PMID 17369396]; PPP1R12A (BioGRID) [PMID 17369396]; PPP1R16A (IntAct/BioGRID) [PMID 32296183]; PPP2CA (BioGRID) [PMID 18339811]; PRKD1 (BioGRID/HPRD) [PMID 15623513, 19029091]; PRKD2 (IntAct/BioGRID/HPRD) [PMID 15623513, 17962809]; PRKN (BioGRID) [PMID 35256949]; RAC1 (IntAct/BioGRID) [PMID 32296183]; RAC2 (IntAct/BioGRID) [PMID 32296183]; RAC3 (IntAct/BioGRID) [PMID 32296183]; RAP1GDS1 (BioGRID) [PMID 26186194]; RBL2 (BIND) [PMID 15525513]; REL (IntAct/BioGRID) [PMID 25416956, 32296183]; RHOA (IntAct/BioGRID) [PMID 28514442, 33961781].
HDAC7 interacts with RIPPLY1 (IntAct/BioGRID) [PMID 25416956, 32296183]; RRAS2 (IntAct/BioGRID) [PMID 32296183]; RTKN (IntAct/BioGRID) [PMID 27173435]; RUNX2 (BioGRID) [PMID 17997710]; SDCBP (IntAct) [PMID 26787460]; SFN (IntAct/DIP/BioGRID) [PMID 15778465, 18339811, 23752268]; SH3PXD2A (IntAct/BioGRID) [PMID 27173435]; SHMT2 (BioGRID) [PMID 22658674]; SIN3A (HPRD) [PMID 10640276]; SIPA1L1 (IntAct/BioGRID) [PMID 27173435]; SLC16A3 (IntAct/BioGRID) [PMID 32296183]; SMARCA4 (BIND) [PMID 15616580]; SMARCA5 (BIND) [PMID 15616580]; SP1 (BIND) [PMID 15550242]; SRGAP2 (IntAct/BioGRID) [PMID 27173435]; SSRP1 (BIND) [PMID 15616580]; STAT5A (BIND) [PMID 15735688]; TBL1X (IntAct/BioGRID) [PMID 23752268]; TBL1XR1 (IntAct/BioGRID) [PMID 23752268]; TESK2 (IntAct/BioGRID) [PMID 27173435]; TFF1 (BIND) [PMID 15870696]; TFF2 (BIND) [PMID 15870696]; TFF3 (BIND) [PMID 15870696]; TOP3B (BioGRID) [PMID 35748872]; TP53 (BIND) [PMID 15735750, 15897882, 16009130].
HDAC7 interacts with TRIM67 (BioGRID) [PMID 36215168]; TTF2 (IntAct/BioGRID) [PMID 26186194, 28514442, 33961781]; UBE2I (BioGRID) [PMID 18625722]; UBL3 (IntAct/BioGRID) [PMID 32296183]; UGP2 (IntAct/BioGRID) [PMID 26186194, 28514442]; USP10 (BioGRID) [PMID 36163081]; WDR73 (IntAct/BioGRID) [PMID 26186194, 28514442, 33961781]; YPEL3 (BioGRID) [PMID 32296183]; YWHAB (IntAct/BioGRID) [PMID 17369396, 23752268, 24255178, 28514442, 33961781]; YWHAE (IntAct/BioGRID) [PMID 17369396, 17979178, 20224040, 23752268]; YWHAG (IntAct/BioGRID/HPRD) [PMID 15324660, 17353931, 23752268, 28514442, 33961781, 36931259]; YWHAH (IntAct/BioGRID) [PMID 17979178, 20224040, 23752268, 26496610, 28514442, 33961781 and 1 more]; YWHAQ (IntAct/BioGRID/HPRD) [PMID 15161933, 16956611, 16980613, 17369396, 23752268, 28514442 and 1 more]; YWHAZ (IntAct/BioGRID) [PMID 15161933, 20224040, 23752268, 28514442, 33961781]; ZBTB16 (BioGRID/HPRD) [PMID 11929873]; ZBTB21 (IntAct/BioGRID) [PMID 27173435]; ZFP36 (BioGRID) [PMID 19738286]; ZMYM6 (IntAct/BioGRID) [PMID 26186194, 28514442, 33961781]; ZNF638 (IntAct/BioGRID) [PMID 27173435]; ZNG1F (IntAct/BioGRID) [PMID 28514442]; ZYG11B (IntAct/BioGRID) [PMID 26186194, 28514442, 33961781].
HDAC7 is in a complex with BCL6 (CORUM) [PMID 11929873].